Organism: Homo sapiens
Source: Harmonizome dataset COSMIC Cell Line Gene CNV Profiles
Set type: cell line
Association: gene-cell line associations by copy number variation of gene across cell lines
Measurement: copy number variation by microarray

High copy number (438):
SIAH3, NUFIP1, ZC3H13, MED4, CPB2, SLC25A30, LRRC63, CBY2, LINC00563, NUDT15, RUBCNL, CPB2-AS1, LCP1, TPT1, TPT1-AS1, COG3, SUCLA2, MED4-AS1, UTP14C, PROSER1, UFM1, CKAP2, SLAIN1, MIR320D1, SLC25A15,
TSC22D1-AS1, LINC00457, ACOD1, NRAD1, MRPS31, TMEM272, NHLRC3, MIR548F5, VWA8-AS1, EFNB2, SERP2, LINC00330, LINC00366, DCLK1, LINC00460, LINC00548, DLEU7-AS1, VPS36, EDNRB, WDFY2, NEK5, NEK3, FBXL3, MIR621, BTF3P11,
RNASEH2B-AS1, EXOSC8, CCDC122, THSD1, INTS6, ARGLU1-DT, MYCBP2-AS1, FAM124A, ARGLU1, STOML3, CLN5, ALG11, SMIM2-IT1, COG6, SOHLH2, MIR4305, HNRNPA1L2, TPTE2P3, SERPINE3, GUCY1B2, LINC00443, ALG5, TRPC4, LINC00332, MIR5693,
LHFPL6, CCDC70, FREM2, DLEU7, DHRS12, MRPS31P5, POU4F1, KCTD12, C13orf42, RNASEH2B, LACC1, SCEL, MIR4703, ATP7B, POSTN, TSC22D1, NBEA, MIR3665, SUGT1, FOXO1, LINC00598, ELF1, DGKH, SLC46A3, UBL3,
LINC00347, MIR5006, OR7E37P, LINC00331, EPSTI1, DNAJC15, ENOX1, MTUS2, KBTBD6, RGCC, VWA8, TNFSF13B, KBTBD7, NAA16, FAM216B, LINC00381, TPTE2P5, SLC7A1, TNFSF11, SUGT1P3, MTRF1, WBP4, OBI1, MTUS2-AS1, ATP12A,
LINC00544, LMO7, NALCN-AS1, PARP4, CDK8, MIR2681, MTMR6, RXFP2, RFC3, HMGB1, PAN3-AS1, SNORD37, SLC10A2, BIVM, KATNAL1, LNX2, RNF6, TEX26-AS1, MIR548AS, HSPH1, B3GLCT, SHISA2, CPAP, GSX1, NDFIP2-AS1,
DAOA-AS1, BORA, MZT1, RNF17, UCHL3, FLT3, POLR1D, MEDAG, METTL21C, POMP, LINC00297, COMMD6, METTL21EP, USP12, TPTE2P1, PABPC3, TPTE2P6, MIR4705, NUP58, RBM26-AS1, ITGBL1, ABHD13, RASL11A, GPR12, MTIF3,
LINC00398, TPP2, ZAR1L, LINC00426, MIR2276, ERCC5, RPL21, FRY, RBM26, LINC00343, DAOA, AMER2, SPATA13, BIVM-ERCC5, C1QTNF9, TEX26, GTF3A, SNORD102, DIS3, NDFIP2, LIG4, SPATA13-AS1, ALOX5AP, LRTM3, CDX2,
CTAGE11P, MICOS10P1, BRCA2, SNORA27, N4BP2L2, N4BP2L2-IT2, N4BP2L1, PDX1, KLF12, TBC1D4, ATP5F1EP2, ATP8A2, POGLUT2, TEX30, KLF5, MYO16, KL, LINC00423, STARD13-AS, STARD13, PIBF1, PDS5B, MIR4306, FKSG29, MYO16-AS1,
MIR623, DNAJC3, SOX21, E2F1, CLDN10, ACTL10, C20orf144, CHMP4B, NECAB3, ABCC4, DZIP1, TM9SF2, UGGT2, CBFA2T2, ZNF341, PXMP4, RALY, EIF2S2, MIR4755, GPC5-AS1, ASIP, IRS2, G2E3, LINC00410, AHCY,
COCH, SCFD1, LOC100506071, LINC01551, FOXG1, PRKD1, MIR548AI, STRN3, LINC00379, ITCH, AKAP6, MIR17HG, GPR33, MIR19B1, DTD2, HEATR5A, ARHGAP5, NUBPL, GPC5, ARHGAP5-AS1, SNORA31, RB1, LPAR6, RCBTB2, RB1-DT,
CYSLTR2, MIR5007, LINC00462, LINC00558, FNDC3A, MIR1297, CDADC1, CAB39L, PHF11, RCBTB1, SETDB2, MLNR, HTR2A, ITM2B, CCNA1, SERTM1, LRCH1, ESD, SPART-AS1, LINC00348, GTF2F2, KCTD4, GJA3, PRR20D, PRR20B,
DLEU1, PRR20E, DLEU2, GJB6, ARL11, EBPL, CRYL1, KPNA3, GJB2, MIR16-1, CTAGE10P, MIR3613, SPRYD7, KCNRG, TDRD3, TRIM13, OLFM4, EEF1DP3, RFXAP, MIR4499, PCDH9-AS3, LINC00547, MIR759, CCDC169-SOHLH2, CNMD,
DIAPH3-AS2, OBI1-AS1, LINC00446, CCDC169, CSNK1A1L, LINC00571, ATXN8OS, SPART, PCDH8, PCDH20, DIAPH3, KLHL1, DACH1, MIR3169, DIAPH3-AS1, PCDH9-AS2, SUPT20H, SMAD9, ST13P4, PSPC1, ZMYM2, ZMYM5, MPHOSPH8, LATS2, LINC00333,
SLITRK1, IFT88, PCDH17, SLITRK6, EEF1AKMT1, LINC00424, IL17D, XPO4, FGF9, BASP1P1, LINC00550, SACS-AS1, LINC00327, ZDHHC20, AKAP11, SACS, SKA3, TNFRSF19, MYCBP2, SNORD31, MIPEPP3, SGCG, MICU2, SAP18, LINC00421,
OR7E156P, LINC00351, GGACT, LOC647264, PCDH9, FGF14-IT1, LINC00433, PAN3, C1QTNF9B, MIPEP, WASF3, MBNL2, USPL1, FGF14-AS2, RAP2A, FLT1, PCOTH, ANKRD20A19P, NALCN, PCCA-AS1, TMTC4, ANKRD26P3, TPTE2, PCCA, FARP1,
RNF113B, STK24, IPO5, MIR3170, FGF14, MIR4500HG, ZIC2, LINC00353, LINC00359, SLITRK5, ZIC5, MIR4500, OXGR1, RNU6-52P, LINC00442, DOCK9, COL4A1, SLC15A1, MIR548AN, UBAC2-AS1, CLYBL, NALF1, GPR183, GPR18, UBAC2,
TUBA3C, SPRY2, HS6ST3, GPC6-AS2, CLDN10-AS1, TGDS, GPR180, DCT, LINC00559, MIR622, GPC6, SNORA9, SNORD112

Low copy number (8):
FCGR1CP, LOC388692, RBFOX1, CCSER1, MACROD2, MACROD2-AS1, OR2T11, OR2T10

Gene set: NCI-H508
disease: colorectal adenocarcinoma (Cell Line Ontology, CLO_0008091)
